platelet-derived growth factor binding
Macaca mulatta, Gene Ontology annotations

Binding to platelet-derived growth factor.

Identifier: GO:0048407
Synonyms: PDGF binding
Parent terms: is a growth factor binding
Aspect: molecular function
Evidence codes: IBA biological aspect of ancestor; IEA electronic annotation

Genes annotated directly (1):
- PDGFRB (platelet derived growth factor receptor beta): enables, IBA; IEA

Genes annotated directly: enables, IEA (10):
- COL4A1 (collagen type IV alpha 1 chain)
- COL5A1 (collagen type V alpha 1 chain)
- PDGFA (platelet derived growth factor subunit A)
- COL6A1 (collagen type VI alpha 1 chain)
- COL2A1 (collagen type II alpha 1 chain)
- COL3A1 (collagen type III alpha 1 chain)
- COL1A2 (collagen type I alpha 2 chain)
- PDGFRA (platelet derived growth factor receptor alpha)
- COL1A1 (collagen type I alpha 1 chain)
- PDGFB (platelet derived growth factor subunit B)
